# Bone Neoplasms

Organism: Homo sapiens
Source: Harmonizome dataset CTD Gene-Disease Associations
Set type: disease
Association: gene-disease associations by manual literature curation
Measurement: association by literature curation

Genes (11):
MMP9, PLAU, PLOD2, TGFBR2, MMP2, PTGS2, TNF, CASP3, MCL1, IL1B, IL6

Link: http://ctdbase.org/detail.go?type=disease&acc=MESH:D001859
